GO term: actin filament network formation
Species: Danio rerio
Database: Gene Ontology annotations
Description: The assembly of a network of actin filaments; actin filaments on different axes and with differing orientations are crosslinked together to form a mesh of filaments.
Identifier: GO:0051639
Synonyms: actin gel biosynthesis; actin gel formation
Parent terms: is a actin filament organization
Aspect: biological process
Evidence codes: IBA biological aspect of ancestor

Genes annotated directly: involved in, IBA (5):
- lcp1 (lymphocyte cytosolic protein 1 (L-plastin))
- pls1 (plastin 1 (I isoform))
- pls3 (plastin 3 (T isoform))
- spire1a (spire-type actin nucleation factor 1a)
- spire2 (spire-type actin nucleation factor 2)
